Curated Gene Ontology annotations of one organism
Evidence codes: EXP inferred from experiment; IDA direct assay; ISS sequence or structural similarity

D-amino-acid oxidase activity (molecular function, GO:0003884)
- dao (D-amino-acid oxidase): enables, IDA PMID:17279391; enables, EXP PMID:36889103; enables, EXP PMID:24492954

FAD binding (molecular function, GO:0071949)
- dao: enables, ISS

glycine oxidase activity (molecular function, GO:0043799)
- dao: enables, EXP PMID:36889103

cytoplasm (cellular component, GO:0005737)
- dao: located in, ISS

peptidoglycan-based cell wall (cellular component, GO:0009274)
- dao: located in, ISS

D-amino acid catabolic process (biological process, GO:0019478)
- dao: involved in, IDA PMID:17279391

Organism: Glutamicibacter protophormiae
